# erythema infectiosum

Organism: Xenopus tropicalis
Source: Alliance of Genome Resources disease annotations
Evidence codes: IEA electronic annotation

A viral exanthem that has material basis in Human parvovirus B19 (Erythroparvovirus primate1).

Associated genes (1):
- cdkn2b (cyclin-dependent kinase inhibitor 2B): implicated via orthology, IEA based on CDKN2B (Hsa)

Identifier: DOID:8743
Synonyms: Fifth Disease
Parent terms: is a viral exanthem; is a Parvoviridae Infections; is a Erythema
